Organism: Homo sapiens
Source: Probes & Drugs

Targets (79):
- MAPK1 (mitogen-activated protein kinase 1): biochemical pActivity 4.97
- DRD4 (dopamine receptor D4): biochemical pActivity 7.6
- RAD52 (RAD52 DNA repair protein): biochemical pActivity 5.15
- HTR6 (5-hydroxytryptamine receptor 6): biochemical pActivity 5.35
- SLC6A4 (solute carrier family 6 member 4): biochemical pActivity 4.66
- LEF: biochemical pActivity 4.6
- HTR3B (5-hydroxytryptamine receptor 3B): biochemical pActivity 5.35
- MEX-5: biochemical pActivity 5.42
- MEN1 (menin 1): biochemical pActivity 4.4
- HTR5BP (5-hydroxytryptamine receptor 5B, pseudogene): biochemical pActivity 5.35
- GAA (alpha glucosidase): biochemical pActivity 5.0
- RUNX1 (RUNX family transcription factor 1): biochemical pActivity 4.87
- RORC (RAR related orphan receptor C): biochemical pActivity 4.62
- DRD2 (dopamine receptor D2): agonist, partial agonist; biochemical pActivity 6.6; cellular pActivity 7.7
- KCNH2 (potassium voltage-gated channel subfamily H member 2): biochemical pActivity 5.62
- SLC22A1 (solute carrier family 22 member 1): cellular pActivity 4.68
- PHKA2 (phosphorylase kinase regulatory subunit alpha 2): biochemical pActivity 5.5
- REP: biochemical pActivity 6.28
- CYP3A4 (cytochrome P450 family 3 subfamily A member 4): biochemical pActivity 5.3
- DRD5 (dopamine receptor D5): biochemical pActivity 7.6
- MCL1 (MCL1 apoptosis regulator, BCL2 family member): biochemical pActivity 5.36
- LMNA (lamin A/C): biochemical pActivity 4.5
- ADRA2C (adrenoceptor alpha 2C): biochemical pActivity 6.37
- ADRA2A (adrenoceptor alpha 2A): biochemical pActivity 6.37
- PKM (pyruvate kinase M1/2): biochemical pActivity 5.28
- CBFB (core-binding factor subunit beta): biochemical pActivity 4.87
- HTR1B (5-hydroxytryptamine receptor 1B): biochemical pActivity 5.35
- MPI (mannose phosphate isomerase): biochemical pActivity 4.84
- DRD1 (dopamine receptor D1): agonist; biochemical pActivity 5.75; cellular pActivity 6.48
- ADORA3 (adenosine A3 receptor): biochemical pActivity 6.17
- HTR5A (5-hydroxytryptamine receptor 5A): biochemical pActivity 5.35
- OPRM1 (opioid receptor mu 1): biochemical pActivity 6.52
- OPRK1 (opioid receptor kappa 1): biochemical pActivity 4.71
- CCKBR (cholecystokinin B receptor): biochemical pActivity 4.63
- CYP2C9 (cytochrome P450 family 2 subfamily C member 9): biochemical pActivity 4.5
- TRPA1 (transient receptor potential cation channel subfamily A member 1): activator; biochemical pActivity 5.1
- HTR2B (5-hydroxytryptamine receptor 2B): agonist, antagonist; biochemical pActivity 6.9; cellular pActivity 6.1
- AMPC: biochemical pActivity 4.7
- ADRA1A (adrenoceptor alpha 1A): biochemical pActivity 5.11
- TP53 (tumor protein p53): biochemical pActivity 4.9
- KDM4E (lysine demethylase 4E): biochemical pActivity 4.5
- ALDH1A1 (aldehyde dehydrogenase 1 family member A1): biochemical pActivity 4.55
- CYP1A2 (cytochrome P450 family 1 subfamily A member 2): biochemical pActivity 4.8
- HTR1F (5-hydroxytryptamine receptor 1F): biochemical pActivity 5.35
- APOBEC3G (apolipoprotein B mRNA editing enzyme catalytic subunit 3G): biochemical pActivity 4.58
- OPRD1 (opioid receptor delta 1): biochemical pActivity 6.52
- ADRA1B (adrenoceptor alpha 1B): biochemical pActivity 5.11
- KMT2A (lysine methyltransferase 2A): biochemical pActivity 4.4
- PTGS2 (prostaglandin-endoperoxide synthase 2): biochemical pActivity 5.82
- HSD17B10 (hydroxysteroid 17-beta dehydrogenase 10): biochemical pActivity 6.15
- FFP: biochemical pActivity 4.3
- TDP1 (tyrosyl-DNA phosphodiesterase 1): biochemical pActivity 6.55
- CYP2D6 (cytochrome P450 family 2 subfamily D member 6 (gene/pseudogene)): biochemical pActivity 4.9
- MAPT (microtubule associated protein tau): biochemical pActivity 4.7
- HRH1 (histamine receptor H1): biochemical pActivity 4.82
- RECQL (RecQ like helicase): biochemical pActivity 4.5
- HTR2C (5-hydroxytryptamine receptor 2C): agonist, antagonist; biochemical pActivity 7.0; cellular pActivity 6.99
- PDE4D (phosphodiesterase 4D): biochemical pActivity 5.66
- HTR3A (5-hydroxytryptamine receptor 3A): biochemical pActivity 5.35
- ADRA2B (adrenoceptor alpha 2B): biochemical pActivity 6.37
- M18AAP: biochemical pActivity 5.43
- HTR1A (5-hydroxytryptamine receptor 1A): agonist, partial agonist; biochemical pActivity 6.9; cellular pActivity 6.53
- POS-1: biochemical pActivity 4.77
- HTR4 (5-hydroxytryptamine receptor 4): biochemical pActivity 5.35
- DRD3 (dopamine receptor D3): biochemical pActivity 7.6
- ADRA1D (adrenoceptor alpha 1D): biochemical pActivity 5.11
- TGR: biochemical pActivity 5.55
- MDM2 (MDM2 proto-oncogene): biochemical pActivity 6.69
- HTR1D (5-hydroxytryptamine receptor 1D): biochemical pActivity 5.35
- CYP2C19 (cytochrome P450 family 2 subfamily C member 19): biochemical pActivity 5.0
- L3MBTL1 (L3MBTL histone methyl-lysine binding protein 1): biochemical pActivity 4.5
- PGR (progesterone receptor): biochemical pActivity 4.58
- HPGD (15-hydroxyprostaglandin dehydrogenase): biochemical pActivity 5.25
- HTT (huntingtin): biochemical pActivity 4.45
- HTR2A (5-hydroxytryptamine receptor 2A): agonist, antagonist; biochemical pActivity 6.9; cellular pActivity 6.34
- HTR7 (5-hydroxytryptamine receptor 7): biochemical pActivity 6.73; cellular pActivity 6.73
- ESR1 (estrogen receptor 1): biochemical pActivity 5.83
- PTGS1 (prostaglandin-endoperoxide synthase 1): biochemical pActivity 4.69
- FBXO3 (F-box protein 3): biochemical pActivity 4.82

Compound: apomorphine
